# PRR12 (proline rich 12)

Organism: Homo sapiens
Source: ChEA3 tissue library, upper GI
Content: genes co-expressed with the factor in samples of this tissue

Co-expressed genes (300):
PCNX3, CAPN15, CLUH, MGAT4B, CTD-2192J16.20, ESRRA, BATF2, RP11-274B21.12, CEP170B, FBXL19, LDHD, MYH14, RUSF1, GAS6, TNRC18, ABCA2, DAB2IP, RAB43, LLGL2, SLC9A3, SRCAP, SNRNP70, KIF1C, ARHGEF5, TMX2P1,
EPN3, MLEC, MINK1, NUMA1, ZNF316, INTS1, KMT2D, VIPR1, ARHGEF11, CABIN1, MYO9B, XXBAC-B562F10.11, THEM6, AGRN, SCN4A, WBP1L, SLCO4A1, RNPEPL1, ABR, NUTM2G, ARHGEF34P, SBF1, PLEKHG6, BCR, HYOU1,
RAI1, MPRIP, EXOC5P1, RP11-903H12.5, KCNQ1, USP35, FKBP8, TUBAL3, ZC3H4, AC234582.1, TEKTIP1, STK40, CDC42BPB, HELZ2, TFAP2E, KIFC2, CCDC85C, HNRNPUL2-BSCL2, CTD-2012J19.1, ADCY6, PSKH1, PACSIN2, SLC2A3P1, RNPEP, TMPPE,
GALNT2, FTH1P11, MAZ, SCYL1, SLC34A3, NOMO3, GNMT, CNOT12, ILRUN, HCG4P3, TAOK2, RABL6, HR, RBBP4P1, RPS6KA4, EPPK1, STEAP3, CAMTA2, FURIN, ACSS2, PFN1P1, MST1R, TMEM129, CA7, CTSD,
RP11-204C16.4, PRSS8, MROH1, SH3TC1, NHSL3, TEP1, AC024937.4, PPP1R16A, RP11-141C7.3, ARHGEF16, EEF2, CDK18, C17orf100, WDR81, ELMO3, TRAPPC10, SREBF2, ANAPC2, GPR75-ASB3, XPOTP1, PTPRF, RAVER1, ZBTB12BP, NOP53, PROB1,
PKD1P1, SKI, NACC1, RP11-80H5.5, SEPTIN9, ATXN2L, SCRIB, RPTOR, MAPK8IP3, TMEM238, EFHD2, EFNA2, RP11-488L18.4, CCDC87, LMTK2, RP4-669L17.8, EPS8L3, VARS1, LIMK2, SHROOM3, ANKRD52, RP11-759L5.2, SLC4A2, ZZEF1, OPLAH,
BCL7B, GRAMD4, CIC, TET3, SRRM2, P4HB, NOTCH1, RAB19, RAB35, HCFC1, ATP2A3, RPL5P8, CPT1A, EPN1, DENND2D, ACTN4, TRAF3, MTND2P28, PLEC, HMGCS2, MYO1D, DTX2P1, DCAF1, BIVM-ERCC5, TTLL12,
RPS6KA1, EIF4G1, TNFRSF14, RP11-274B21.4, PLCB3, SEPHS1P4, GP1BA, HOXA11, TOR4A, MRTFA, AC005041.11, DYNC1I2P1, TNIP2, HOXA10, CLPTM1L, KLK4, IGLC7, DNAJC5, RP11-367E12.4, ZBTB7A, AKR1C5P, AKR1C3, GCN1, RP11-5A19.5, QSOX1,
DNM2, DLST, POLR2A, RETSAT, TAP1, RP11-125H8.1, ZC3H7B, BNIP5, XAB2, CICP19, SLC25A38P1, HLA-W, CDX1, MTND1P3, KRASP1, PRRC2A, IGHV3-52, SOWAHA, DDR1, ARL5AP4, ELK2AP, UBE2FP1, KIF13B, FZD5, GRPEL2P2,
CTB-158E9.2, GANAB, ACADS, FXYD4, PXN, ABCC3, RP11-5A11.2, AC087762.1, INPPL1, COTL1P2, ZNRF2, UBE2Q2P10, CTD-2355J17.2, SMG5, KB-1592A4.16, PIEZO1, LSR, SPDYE2, ATP5MC2P4, DYNC1H1, DGKQ, DOT1L, ITPKA, ZNF511-PRAP1, AJM1,
ARHGEF10L, TNFRSF8, TUBBP2, IGHV4-28, RP11-510P12.1, ENTPD6, EIF4HP2, BAHD1, MAPK9, SLC45A3, AP1B1, SLC2A4RG, GSE1, VPS37B, FA2H, MUC5B, ZBTB45P2, ANXA11, PLXNA1, ADAM1A, SLC39A7, SLC25A5P1, TCAF1P1, STXBP2, SLC38A10,
SECTM1, DHFRP1, ST6GALNAC1, TINAGL1, MTOR, ACSL5, NFE2L1, WDR6, AC069063.2, VPS51, AKT1, LRP10, EHBP1L1, STAT1, FCGBP, RP11-402P6.9, CH17-184J24.1, MICAL3, NDOR1, TAPBP, GSR, RP5-1061H20.3, KDM2A, TPRN, AC129492.1
